PMC5874430 F10
Homo sapiens, Enrichr library PFOCR Pathways 2023

Study: PMC5874430
Set type: genes read from a pathway figure of a published paper
Resource: https://pfocr.wikipathways.org/

Genes (13):
- BMI1 (BMI1 proto-oncogene, polycomb ring finger)
- CDK2 (cyclin dependent kinase 2)
- FOXO1 (forkhead box O1)
- CDC25A (cell division cycle 25A)
- SUV39H1 (SUV39H1 histone lysine methyltransferase)
- NRG1 (neuregulin 1)
- PAK1IP1 (PAK1 interacting protein 1)
- SMAD4 (SMAD family member 4)
- SIN3A (SIN3 transcription regulator family member A)
- MAX (MYC associated transcriptional regulator X)
- MDM2 (MDM2 proto-oncogene)
- ATR (ATR checkpoint kinase)
- SMAD3 (SMAD family member 3)
